Gene set: vesicle docking (GO:0048278)
Species: Caenorhabditis elegans
Database: WormEnrichr library GO Biological Process 2018
Set type: genes annotated to a Gene Ontology biological process

Genes (10):
nsf-1, syx-16, syx-17, syx-2, syx-3, syx-4, syx-5, syx-7, unc-64, uso-1
